Organism: Homo sapiens
Source: DSigDB
Evidence: PubChem bioassay activity

Targets (10):
- AR (androgen receptor): Potency 21.3138 uM; AR Potency (uM) 29.8493 uM
- CACNA1H (calcium voltage-gated channel subunit alpha1 H)
- CYP19A1 (cytochrome P450 family 19 subfamily A member 1): Potency 23.7101 uM
- ESR1 (estrogen receptor 1): ER Potency (uM) 22.3838 uM; Potency 33.4915 uM
- HSPB1 (heat shock protein family B (small) member 1): Ratio Potency (uM) 33.4889 uM
- KCNK9 (potassium two pore domain channel subfamily K member 9)
- NFE2L2 (NFE2 like bZIP transcription factor 2): Potency 13.3322 uM; Ratio Potency (uM) 17.7787 uM
- NPSR1 (neuropeptide S receptor 1): Potency 10.0 uM
- NR3C1 (nuclear receptor subfamily 3 group C member 1): Potency 23.9145 uM
- TDP1 (tyrosyl-DNA phosphodiesterase 1): Potency 16.7889 uM

Compound: efavirenz
